Term: peroxisomal disease
Species: Homo sapiens
Database: DISEASES (Jensen lab), knowledge channel; confidence from 1 to 5
Description: An inherited metabolic disorder that involves peroxisome malfunction.
Identifier: DOID:906
Synonyms: General Peroxisomal Dysfunction; general peroxisomal dysfunctions; Multiple Peroxisomal Dysfunction; Multiple Peroxisomal Dysfunctions; Peroxisomal Disorder; Peroxisomal Disorders
Parent terms: is a inherited metabolic disorder
Child terms with annotated genes: mevalonic aciduria (3); peroxisomal acyl-CoA oxidase deficiency (1); alpha-methylacyl-CoA racemase deficiency (1); peroxisomal biogenesis disorder (13); D-bifunctional protein deficiency (1); Refsum disease (2); adrenoleukodystrophy (2); rhizomelic chondrodysplasia punctata (4); acatalasia (1)

Genes annotated directly (5):
- H0YJ60_HUMAN: confidence 4, UniProtKB-KW
- PEX7 (peroxisomal biogenesis factor 7): confidence 4, UniProtKB-KW
- PHYH (phytanoyl-CoA 2-hydroxylase): confidence 4, UniProtKB-KW
- SAA1 (serum amyloid A1): confidence 3, AmyCo
- SAA2 (serum amyloid A2): confidence 3, AmyCo

Genes annotated directly: confidence 5, MedlinePlus (5):
- ACOX1 (acyl-CoA oxidase 1)
- AMACR (alpha-methylacyl-CoA racemase)
- CAT (catalase)
- HSD17B4 (hydroxysteroid 17-beta dehydrogenase 4)
- MVK (mevalonate kinase)

Genes annotated directly: confidence 5, MedlinePlus | confidence 4, UniProtKB-KW (13):
- PEX13 (peroxisomal biogenesis factor 13)
- PEX10 (peroxisomal biogenesis factor 10)
- PEX16 (peroxisomal biogenesis factor 16)
- PEX1 (peroxisomal biogenesis factor 1)
- PEX2 (peroxisomal biogenesis factor 2)
- PEX12 (peroxisomal biogenesis factor 12)
- PEX6 (peroxisomal biogenesis factor 6)
- PEX5 (peroxisomal biogenesis factor 5)
- PEX14 (peroxisomal biogenesis factor 14)
- PEX11B (peroxisomal biogenesis factor 11 beta)
- PEX3 (peroxisomal biogenesis factor 3)
- PEX19 (peroxisomal biogenesis factor 19)
- PEX26 (peroxisomal biogenesis factor 26)

Further genes annotated to more specific terms (3):
ABCD1 AGPS GNPAT
